Organism: Homo sapiens
Source: Gene Ontology annotations
Aspect: molecular function
Evidence codes: IBA biological aspect of ancestor; IDA direct assay; IEA electronic annotation; IMP mutant phenotype; ISS sequence or structural similarity; NAS non-traceable author statement; TAS traceable author statement

Genes annotated directly (4):
- KCND1 (potassium voltage-gated channel subfamily D member 1): enables, IDA PMID:15454437; IBA; IEA
- KCND2 (potassium voltage-gated channel subfamily D member 2): enables, IDA PMID:10551270; IDA PMID:11507158; IDA PMID:14623880; IDA PMID:14695263; 12 more
- KCND3 (potassium voltage-gated channel subfamily D member 3): contributes to, IDA PMID:21349352 | enables, IDA PMID:10200233; IDA PMID:14980207; IDA PMID:17187064; IDA PMID:21349352; 8 more
- KCNIP2 (potassium voltage-gated channel interacting protein 2): contributes to, IDA PMID:21349352

Complexes and other annotated entities (2):
- Kv4.3-KChIP1 channel complex: enables, NAS PMID:17057713
- Kv4.2-KChIP2 channel complex: enables, IDA PMID:14980201

GO term: A-type (transient outward) potassium channel activity
Enables the transmembrane transfer of a potassium ion by an outwardly-rectifying voltage-gated channel that produces a transient outward current upon a step change in membrane potential.
Identifier: GO:0005250
Parent terms: is a outward rectifier potassium channel activity
